microRNA set: Peptide hormone metabolism
Species: Homo sapiens
Database: miEAA, miRPathDB Reactome mature

microRNAs (1):
- hsa-miR-31-3p
